Organism: Nakaseomyces glabratus CBS 138
Source: Gene Ontology annotations
Aspect: cellular component
Evidence codes: IEA electronic annotation

Genes annotated directly (1):
- CAGL0M11396g: located in, IEA

Further genes annotated to more specific terms (3):
GLC7, ROM2, CAGL0H10516g

GO term: non-growing cell tip
A cell tip at which no growth takes place. For example, in fission yeast the cell end newly formed by cell division does not grow immediately upon its formation, and lacks actin cytoskeletal structures.
Identifier: GO:0035839
Synonyms: non-growing cell end
Parent terms: is a cell tip
Child terms with annotated genes: cell cortex of non-growing cell tip (3)
